Hao-Fountain syndrome due to USP7 mutation
Homo sapiens, Orphanet rare diseases and associated genes

Identifier: ORPHA:643538
Parent terms: is a Hao-Fountain syndrome

Associated genes (1):
- USP7 (ubiquitin specific peptidase 7): disease-causing germline mutation(s), PMID:30679821
